Phenotype: hindbrain neural plate
Species: Danio rerio
Database: ZFIN single-gene phenotypes, by affected structure or process
Description: Portion of posterior neural plate  that gives rise to the hindbrain neural keel.
Identifier: ZFA:0007022
Parent terms: is a anatomical entity; is a portion of tissue; part of posterior neural plate
Aspect: zebrafish anatomy

Genes whose perturbation gives this phenotype (1):
- hoxb1b (homeobox B1b): (spatial pattern) hoxb1b<ua1006/ua1006> ZDB-PUB-180303-2
